# Kohlschutter Tonz syndrome

Organism: Homo sapiens
Source: Enrichr library Rare Diseases AutoRIF Gene Lists
Set type: genes associated with a disease
Resource: https://amp.pharm.mssm.edu/geneshot/

Genes (16):
- ABCA1 (ATP binding cassette subfamily A member 1)
- ACAD8 (acyl-CoA dehydrogenase family member 8)
- ACADSB (acyl-CoA dehydrogenase short/branched chain)
- APOE (apolipoprotein E)
- AUH (AU RNA binding methylglutaconyl-CoA hydratase)
- DHCR7 (7-dehydrocholesterol reductase)
- DISC1 (DISC1 scaffold protein)
- FAM20C (FAM20C golgi associated secretory pathway kinase)
- FKBP14 (FKBP prolyl isomerase 14)
- HMGCS2 (3-hydroxy-3-methylglutaryl-CoA synthase 2)
- HSD17B10 (hydroxysteroid 17-beta dehydrogenase 10)
- MSC (musculin)
- POLE (DNA polymerase epsilon, catalytic subunit)
- ROGDI (rogdi atypical leucine zipper)
- SLC13A5 (solute carrier family 13 member 5)
- VAMP2 (vesicle associated membrane protein 2)
